# ABalaapaap

Organism: Caenorhabditis elegans
Source: WormBase anatomy annotations

embryonic cell

Genes expressed here (4):
- egl-18 (Putative transcription factor egl-18): WBPaper00004833
- elt-6 (Transcription factor elt-6): WBPaper00040986; WBPaper00004833
- hcp-3 (Histone H3-like centromeric protein hcp-3): uncertain, WBPaper00005281
- lin-26 (Transcription factor lin-26): WBPaper00040986

Identifier: WBbt:0006206
Parent terms: is a embryonic cell
